Organism: Homo sapiens
Source: GenCC gene-disease validity submissions

Genes (1):
- SLC16A1 (solute carrier family 16 member 1): limited (autosomal dominant, Ambry Genetics)

Disease: disorder of fatty acid and ketone body metabolism
Identifier: MONDO:0019223
